# raps-insc complex

Organism: Homo sapiens
Source: Gene Ontology annotations
Aspect: cellular component
Evidence codes: IPI physical interaction

Protein complex required for the asymmetric division of neuroblasts in Drosophila. Coordinates asymmetric localization of cell fate determinants with orientation of the mitotic spindle resulting in different daughter cells upon division. Localizes at the apical cortex of the neuroblast: Raps maintains, but does not initiate, Insc apically, while Insc segregates Raps asymmetrically. Complex appears to be conserved in mammals (composed of INSC and GPSM1 or GPSM2).

Genes annotated directly (2):
- GPSM2 (G protein signaling modulator 2): part of, IPI PMID:22074847
- INSC (INSC spindle orientation adaptor protein): part of, IPI PMID:22074847

Identifier: GO:1990499
Synonyms: partner of inscuteable-inscuteable complex; Rapsynoid-Inscuteable complex
Parent terms: is a protein-containing complex; part of apical cortex
